# PC(18:3(9Z,12Z,15Z)/P-18:1(11Z))

Organism: Homo sapiens
Source: Harmonizome dataset HMDB Metabolites of Enzymes
Set type: metabolite
Association: protein-metabolite associations by manual literature curation
Measurement: association by literature curation

Genes (77):
ABCB4, APOA5, ARFGAP1, ATP10A, ATP10B, ATP10D, ATP11A, ATP11B, ATP11C, ATP8A1, ATP8A2, ATP8B1, ATP8B2, ATP8B3, ATP8B4, ATP9A, BDH1, CEPT1, CHKA, CHPT1, CLC, LCAT, LPCAT1, LPCAT2, LPCAT3,
LRAT, LYPLA1, LYPLA2, MOGAT2, PCTP, PCYT1A, PCYT1B, PEBP1, PEBP4, PEMT, PITPNA, PITPNB, PITPNM1, PITPNM2, PITPNM3, PLA2G10, PLA2G12A, PLA2G12B, PLA2G15, PLA2G1B, PLA2G2A, PLA2G2C, PLA2G2D, PLA2G2E, PLA2G2F,
PLA2G3, PLA2G4A, PLA2G4B, PLA2G4C, PLA2G4D, PLA2G4E, PLA2G4F, PLA2G5, PLA2G6, PLB1, PLCD3, PLD1, PLD2, PLD3, PLD4, PLD6, PLSCR1, PLSCR2, PLSCR3, PLSCR4, PLSCR5, PLTP, PNPLA6, PTDSS1, SCGB1A1,
SGMS1, SGMS2

Link: http://www.hmdb.ca/metabolites/HMDB08227
